microRNA set: GO2001235 positive regulation of apoptotic signaling pathway
Species: Mus musculus
Database: miEAA, miRWalk GO mature

microRNAs (4):
mmu-miR-122-5p, mmu-miR-136-5p, mmu-miR-149-5p, mmu-miR-26a-5p
